Organism: Homo sapiens
Source: miEAA, NPInter mature

microRNAs (1):
- hsa-miR-1298-5p

microRNA set: CDH4
